Organism: Homo sapiens
Source: Enrichr library Rummagene signatures
Set type: gene sets mined from supplementary tables of open-access papers
Resource: https://rummagene.com/

Labelled up (789):
AARS2, ABCC10, ABCF1, ABHD1, ABHD2, ABRACL, ACLY, ACOXL, ACTL10, ACTRT3, ACVR2B, ADAM17, ADAM32, ADAMTS19, ADCY1, ADGRA3, ADGRV1, ADRA2C, ADRM1, AFP, AGAP1, AGMAT, AGTRAP, AHSG, AIFM3,
AIRE, AKAP9, AKR1C1, AKR1C2, AKR1C3, AKR1C4, AKR1E2, ALG10, ALG10B, ALOX15, ALX1, AMACR, AMBP, AMDHD1, AMIGO2, AMIGO3, AMMECR1, AMY1A, AMY1B, AMY1C, AMY2A, AMY2B, ANKIB1, ANKLE2, ANKRD23,
ANKRD34B, ANKRD49, ANKZF1, ANO1, AP5Z1, APOA2, APOBEC4, APOH, AQP6, ARFGEF2, ARID3A, ARMC2, ART5, ARTN, ASB4, ASGR1, ASGR2, ASPNAT, ASPSCR1, ATAD3A, ATAD3B, ATAD3C, ATP6V1B1, ATP8B3, ATP9A,
ATXN7L2, AURKC, B3GALT6, BAIAP2L1, BCAP31, BEAN1, BEST2, BLOC1S3, BNIP5, BPIFA1, BRD9, BRDT, BRICD5, BRSK2, BSN, C1QL4, CABLES1, CABP4, CABYR, CADPS, CALCA, CALCR, CAMKV, CAPN12, CARMIL3,
CATSPER1, CATSPER2, CATSPERT, CCDC122, CCDC141, CCDC142, CCDC169-SOHLH2, CCDC24, CCDC7, CCDC74A, CCDC74B, CCDC87, CCNL2, CDC20B, CDC5L, CDH15, CDR2L, CEACAM1, CEACAM5, CEACAM6, CEACAM7, CEL, CELSR1, CER1, CERS2,
CFAP119, CFAP263, CFAP300, CFAP70, CGB1, CGB2, CGB3, CGB5, CGB7, CGB8, CGN, CGREF1, CHD1L, CHKA, CHMP1B, CHRNA10, CHRNB1, CLCN2, CLCN7, CLDN19, CLEC18A, CLEC18B, CLEC18C, CLK2, CLPB,
CNGA4, CNNM1, CNTNAP4, COL11A2, COL2A1, COL9A3, CPLX2, CSMD1, CSMD3, CT45A1, CT45A10, CT45A2, CT45A3, CT45A5, CT45A6, CT45A7, CT45A8, CT45A9, CT55, CTAGE1, CTAGE15, CTAGE4, CTAGE6, CTAGE8, CTAGE9,
CTCFL, CTSA, CTSH, CUL7, CUZD1, CYP17A1, CYP24A1, CYP2B6, CYP51A1, DCAF4, DCAF4L1, DCAF4L2, DCST2, DDIT3, DDR1, DIO1, DISP3, DLL3, DLX2, DMP1, DNM1, DNTTIP1, DPPA3, DRC10, DRD2,
DROSHA, DUSP15, DYDC2, DZANK1, EDRF1, EFCAB5, EFHC1, EFR3B, EIF2AK1, EMG1, ENO3, ENTPD2, EPHA8, EPOR, ERICH3, ERMARD, ESPNL, F11R, F2, F7, FADS1, FAM131C, FAM167A, FAM178B, FAM241B,
FAM53A, FAM89A, FBXL18, FBXO2, FER1L5, FFAR4, FGB, FGF18, FGF23, FGFRL1, FGG, FIGNL2, FLAD1, FNBP4, FOXL2, FOXP4, FRAS1, FREM2, FSD1, FTCD, FZD6, GABBR2, GABRA2, GABRA3, GABRB1,
GABRR1, GABRR2, GALNS, GALNT3, GARIN1A, GARIN5A, GATAD1, GBA1, GCC2, GDAP1, GET4, GLB1L3, GLDC, GLS, GNE, GNG4, GPAT2, GPC3, GPHRA, GPHRB, GPR143, GPR150, GPR160, GPRIN1, GRB10,
GRID2IP, GRINA, GRM4, GSC, GSDMA, GTF2F2, GTF3A, GTSF1, H1-3, H2AC25, H2BC18, H2BC26, H2BC5, H3C13, H3C14, H3C15, H4C1, H4C11, H4C12, H4C13, H4C14, H4C15, H4C16, H4C2, H4C3,
H4C4, H4C5, H4C6, H4C8, H4C9, HAL, HDGF, HEATR4, HHIPL2, HIC2, HLTF, HORMAD1, HOXA1, HOXD1, HOXD3, HPCA, HPX, HS3ST5, HSD17B7, HSD3B1, HSD3B2, HSPA1A, HUS1, HYOU1, IFT52,
IFT88, IGDCC3, IGF2, IGFBPL1, IGSF8, INHA, INTS4, ISM2, ISX, ITIH1, ITIH4, ITIH6, ITPA, IYD, JRK, JUP, KATNAL2, KBTBD2, KBTBD7, KCNN1, KCNQ3, KCNT1, KCNV1, KCTD16, KHDC1,
KHDC1L, KIAA1958, KICS2, KIF12, KIF3B, KIN, KISS1, KLHL31, KLHL32, KLK14, KRAS, KRIT1, KRT40, KRT81, KRTAP3-1, KRTAP5-10, KRTAP5-2, KRTAP5-5, KRTAP5-7, KSR2, L3MBTL1, LANCL2, LDHAL6A, LDHAL6B, LFNG,
LGALS2, LGSN, LHB, LHFPL3, LHX4, LMTK2, LPO, LRFN1, LRP11, LRP2, LRP5, LRRC37A, LRRC37A2, LRRC37A3, LRRC37B, LRRC43, LRRC69, LRRIQ3, LSMEM1, LTO1, LY6G5B, LY6G6D, MACROD2, MAD1L1, MAEL,
MAGEB1, MAGEB2, MAGEB4, MAGEC2, MAP10, MAP3K13, MAPK8IP2, MCMDC2, MDC1, MED12L, MED20, MEGF11, MEIOC, MEN1, METTL13, METTL21A, METTL4, MFAP3L, MGAT5B, MIA2, MIB1, MICAL2, MIEN1, MKRN3, MLXIPL,
MOCS3, MORN3, MSANTD2, MSI1, MSTO1, MTERF1, MTHFS, MTMR11, MTRF1, MUC20, MUC5B, MYBPH, MYBPHL, MYCN, MYH7B, MYLK4, MYO18A, MYO18B, MYT1, NALF2, NAT9, NCOA6, NECTIN2, NEK8, NEU1,
NHLRC1, NKAIN2, NKAIN4, NKD1, NKX2-1, NLRP4, NOL4L, NONO, NOTUM, NPB, NPFFR1, NPFFR2, NPW, NR2E1, NR5A2, NR6A1, NRM, NTS, NVL, NWD2, OBP2A, OBP2B, ODAD1, ODC1, OGDHL,
OLFM4, ONECUT2, OPN3, OPRK1, ORM1, ORM2, OSBP2, OSGIN2, OTULINL, PAH, PAN3, PASD1, PCDHA11, PCDHA5, PCDHB3, PCDHB6, PCDHGA10, PCDHGB1, PDE11A, PDGFA, PEX1, PFDN2, PFDN6, PGAP3, PHACTR3,
PHF20L1, PIBF1, PIGM, PIGO, PIGT, PKD1L3, PLA2G2F, PLAAT3, PLAG1, PLEKHB1, PLPPR1, PMEL, PNKD, PNMA3, PNMA5, PNMT, POFUT1, POGK, POLN, POLR3F, PON2, POP4, POU2AF2, POU4F1, PPBP,
PPM1E, PPP1R1C, PPP1R35, PRKAA1, PROC, PROCA1, PROCR, PROSER2, PRPF3, PRR18, PRR27, PRSS50, PSG1, PSG3, PSG4, PSG6, PSG7, PSG8, PSG9, PSMA7, PSMB3, QPCT, QPRT, QRICH2, RAB13,
RAB22A, RAB3B, RAD1, RAD9A, RAG1, RALGAPB, RASL10B, RBM19, RBM26, RBM34, RBM39, RBM44, RBM48, RBP4, REM2, RENBP, RETREG1, RFX4, RGS7, RHBDD2, RICTOR, RIMS2, RIPPLY3, RNF114, RNF182,
RPGRIP1, RPL39L, RRP15, RSPH10B, RSPH10B2, RSPH14, RSPO4, RTL1, RUNDC3A, RXYLT1, S100A7, S100A7A, S100A7P3, SCARB1, SCML2, SCN2A, SCN5A, SCRIB, SCRT1, SEC61G, SEPTIN14, SERPINA10, SERPINA3, SERPINA5, SERPINA6,
SERPIND1, SERPINF2, SETDB1, SF3B4, SFR1, SFTPB, SH3BP4, SHANK2, SHOC1, SLC13A3, SLC13A5, SLC22A1, SLC25A13, SLC25A14, SLC30A2, SLC30A3, SLC35B2, SLC35D4, SLC38A11, SLC38A12, SLC38A4, SLC39A1, SLC6A3, SLC75A1, SLC9A8,
SLCO3A1, SLIT1, SMG5, SMG7, SMTNL2, SMURF1, SNCAIP, SNRNP200, SNTB1, SOHLH2, SP9, SPACA4, SPACDR, SPATA2, SPATA25, SPCS2, SPDYA, SPEF1, SPEF2, SPNS1, SPRTN, SPSB2, SPTBN5, SQLE, SRM,
SRSF6, SS18L1, SSC4D, SSX1, SSX2, SSX2B, SSX3, SSX4, SSX4B, SSX5, SSX6P, SSX7, SSX8P, SSX9P, ST18, STARD3, STAU1, STK35, STMN3, STX1A, STX3, SUCO, SVOPL, SYCP2, SYNE4,
SYT12, SYT14, SYT3, SYT7, TAF6, TARS1, TAS2R14, TBC1D4, TBCE, TBX19, TCHH, TCP11, TDRD1, TDRD12, TDRD9, TDRKH, TEPSIN, TET3, TEX11, TG, THPO, TIGD3, TM9SF4, TMEM138, TMEM169,
TMEM176A, TMEM176B, TMEM213, TNKS, TNNI1, TNRC18, TOX3, TPR, TRIM67, TSGA10, TTLL10, TTLL13, TTN, TTPA, TTYH1, TUBA3C, TUBA3D, TUBB1, TUBG1, TUBGCP3, TUG1, TULP4, TYW1, TYW1B, TYW2,
TYW5, UBAP2L, UBR5, UGT2B10, UGT2B11, UGT2B15, UGT2B17, UGT2B28, UGT2B4, UGT2B7, UNC13D, UPB1, URI1, USH2A, USP49, UTP23, VEPH1, VGF, VPS50, VTN, VWCE, VWDE, WASHC5, WDR46, WDR5B,
WDR88, WEE2, XKR7, YWHAB, ZBTB10, ZBTB8B, ZDHHC11, ZDHHC11B, ZFP41, ZFP42, ZFP57, ZFP64, ZIC1, ZIC4, ZKSCAN1, ZMYM2, ZMYND10, ZNF117, ZNF121, ZNF280B, ZNF3, ZNF318, ZNF322, ZNF334, ZNF429,
ZNF490, ZNF541, ZNF595, ZNF623, ZNF7, ZNF703, ZNF707, ZNF708, ZNF716, ZNF718, ZNF726, ZNF728, ZNF732, ZNF90

Gene set: PMC8660849-41598 2021 3027 MOESM13 ESM.xlsx-Up CIN excl-Supplementary Table 2 Differentially Expressed Genes In STAD Subtypes
Study: PMC8660849
